Organism: Homo sapiens
Source: MSigDB 2026.2.Hs, Human Phenotype Ontology

Members (10):
- IRF3 (interferon regulatory factor 3)
- NCKAP1L (NCK associated protein 1 like)
- TRAF3 (TNF receptor associated factor 3)
- HYOU1 (hypoxia up-regulated 1)
- TICAM1 (TIR domain containing adaptor molecule 1)
- TLR3 (toll like receptor 3)
- SNORA31 (small nucleolar RNA, H/ACA box 31)
- UNC93B1 (unc-93B1 regulator of TLR signaling)
- TBK1 (TANK binding kinase 1)
- STAT1 (signal transducer and activator of transcription 1)

Gene list: HP_HSV_ENCEPHALITIS
HSV encephalitis. Infection of the brain parenchyma with herpes simplex virus, resulting in inflammation of the brain parenchyma with neurologic dysfunction. [https://orcid.org/0000-0002-0736-9199, PMID:27106239]
Exact source: HP:0012302
